Set: Mitral Valve Stenosis
Species: Homo sapiens
Database: Enrichr library GeDiPNet 2023
Set type: genes associated with a disease
Resource: http://gedipnet.bicnirrh.res.in/

Genes (16):
- XYLT1 (xylosyltransferase 1)
- ABCC6 (ATP binding cassette subfamily C member 6)
- ZNF148 (zinc finger protein 148)
- GBA1 (glucosylceramidase beta 1)
- FBN1 (fibrillin 1)
- PLD1 (phospholipase D1)
- NOTCH2 (notch receptor 2)
- ADAMTSL2 (ADAMTS like 2)
- CHST3 (carbohydrate sulfotransferase 3)
- LZTR1 (leucine zipper like post translational regulator 1)
- GJA1 (gap junction protein alpha 1)
- MCTP2 (multiple C2 and transmembrane domain containing 2)
- XYLT2 (xylosyltransferase 2)
- HAAO (3-hydroxyanthranilate 3,4-dioxygenase)
- UBE2A (ubiquitin conjugating enzyme E2 A)
- NKX2-5 (NK2 homeobox 5)
